Organism: Homo sapiens
Source: Enrichr library GeDiPNet 2023
Set type: genes associated with a disease
Resource: http://gedipnet.bicnirrh.res.in/

Genes (28):
ABCC9 AKAP9 ANK2 CACNA1C CACNA2D1 CACNB2 CALM2 GPD1L HCN4 HEY2 KCND3 KCNE3 KCNE5 KCNH2 KCNJ8 LINC02523 MAOA PKP2 RANGRF SCN10A SCN1B SCN2B SCN3B SCN5A SCNN1A
SEMA3A SLMAP TRPM4

Set: Brugada Syndrome
